microRNA set: RP11-425D10.10
Species: Homo sapiens
Database: miEAA, NPInter mature

microRNAs (1):
hsa-miR-106a-3p
